ZNF831 (zinc finger protein 831)
Homo sapiens, ChEA3 tissue library, cervix

Content: genes co-expressed with the factor in samples of this tissue

Co-expressed genes (300):
HOXD10, OR4F2P, SAGE1, TEX15, MYSM1, RPS27P25, CKMT1A, ZRANB2, CKMT1B, FUBP1, KITLG, RP13-492C18.2, SHOX2, SRSF11, PLK2, RP11-30H9.1, RP11-304F15.5, PNISR, CTAGE3P, AC006130.4, ZDHHC23, NES, LUC7L3, ATP5F1AP10, PAICSP6,
RBM26, DCAF4L2, RP11-562I5.1, ACTL8, STOX2, ADAT2, SEC61A2, RP11-266L9.3, WBP1LP8, ZNF589, SYPL2, MAGOH2P, RP5-875O13.7, TRMT13, FBXO43, CPT1B, DENND11, NPY4R, TLCD4-RWDD3, ZNF680, EEF1DP5, GFOD1, PTPRM, CRELD1, FBXO41,
UNC5CL, SH3GL2, MAPK11, RP11-288C17.3, CBY3, PNN, EPOR, MTERF2, HNRNPDL, HYAL1, FRG1FP, ARGLU1, ENPEP, GYG1P2, NFE2L3P1, ALG9, SNAP25, GAPDHP76, PHF7, RSAD1, SAGE4P, PRKAA2, NKTR, KHDC4, OR4F21,
CCDC54, DIO2, PON2, YOD1, MAT2A, PAICSP5, FRG1GP, GAGE13, POLG2, HOXD11, SLC4A9, ATP7B, PAXBP1, ECEL1, PTAR1, FBLN2, NBPF8, SLC43A3, CRY1, ARPC4-TTLL3, C20orf202, TTLL3, RAB17, TMEM178B, SUCLA2P3,
AC007386.3, CEACAMP1, RP11-568G20.2, AC090945.1, NMNAT1P5, RP11-520B13.8, PKN2, FBXO44, HOXC4, VN1R51P, GOLGA6L9, METAP1D, PIEZO2, OR2B8, RP11-203L2.3, SLC16A6P1, CRKL, SCN1A, NEPNP, NUFIP2, TSPO2, TLE6, COQ2, ZFC3H1, TAS2R5,
IGIP, DNAJC6, C4BPB, SH2D7, ADCY10, FCF1P3, TCERG1, LRP6, CMTM4, TLCD4, CDYL2, CHRND, PRP4K, NR2C1, SOHLH2, RP11-546B8.6, ATL2, PURA, ZZZ3, TBC1D3, FBXO9, DRC4, ABCD3, GGTA2P, PRPF38B,
RP11-777F6.3, NPTX1, ATP2A1, IP6K2, RAVER2, CRYGS, NANOGP6, MALT1, KLHDC4, RP11-562I5.2, SLC5A6, SLC5A3, SYDE2, ABCG2, IGHVIII-44, TAS2R6P, ZNF266, AC023491.2, LPGAT1, NPY4R2, MAGEB2, ZBTB5, PI4KAP1, CCNYL2, DYRK2,
NPRL2, RP11-77B22.1, CTAGE15, MSH5-SAPCD1, MAGEA12, TM2D1, EXOC8, HNRNPA1P16, RP11-78F17.3, VCPIP1, MTMR9LP, RP11-462B18.3, MTF2, CFHR4, KLHL31, ZNF700, EFCAB7, ZIC5, AMIGO1, IGLVIVOR22-1, PPFIA3, RNPC3, DNHD1, GCNT2P1, OR1F12P,
DMXL1, PTCD3, MAMDC2, RP11-474D14.2, LAMA1, RBM12B, DHRS11, LAMB2, ZSCAN9, FGFR4, ACAD11, TENT5C, SUGP2, PPOX, PLCXD1, CTC-360J11.4, TPD52L1, ESPNP, CLHC1, ARHGAP21, ZC3H11A, ANKRD23, ZXDB, ZNF326, SUPT7L,
CYB561, UQCC5, SNRPEP8, ZNF749, RBM6, SLC26A6, PPM1H, MATCAP1, ZGRF1, ATG4B, CAMK2G, ZMAT3, MAGEA3, RPL31P59, MRPS18AP1, BCL6B, WDR59, AL590762.11, SLC43A1, RP11-157L3.11, USP32P3, OR10A4, RBAK, TTC21B, RANBP3L,
ABCC2, MSANTD2, RP4-800G7.2, FAM229A, POTEF, RASSF1, NEU3, HOXD9, CDK5RAP3, FAM220CP, ELK4, SRGAP2C, PIEZO1, SETD5, NAT9, HOXB6, IL17RC, GTF2H4, ZNF738, UNC13A, IPPK, SLC25A27, RAB26, GGA1, VN1R81P,
OR2AT2P, RPL7AP23, RP11-446H18.1, SLC2A11, PKDCC, KIAA1958, RP11-451O13.1, P3H2, SLC71A1, ULK3, PRKD3, RIMBP3C, DGAT1, FKBP10, AC008155.2, CDC42P3, BTN3A1, RBM33, RP11-318A15.7, IGHVIII-38-1, MSTO1, NLGN4X, ZBTB34, MRPS25, CD70
